Gene set: SLE risk genes
Species: Homo sapiens
Database: Enrichr library Enrichr Users Contributed Lists 2020
Set type: gene lists contributed by users
Resource: https://maayanlab.cloud/Enrichr

Genes (27):
- ANKS1A (ankyrin repeat and sterile alpha motif domain containing 1A)
- ARHGAP27 (Rho GTPase activating protein 27)
- ARID5B (AT-rich interaction domain 5B)
- CCL22 (C-C motif chemokine ligand 22)
- CDHR5 (cadherin related family member 5)
- EDEM3 (ER degradation enhancing alpha-mannosidase like protein 3)
- ELN (elastin)
- ERBB2 (erb-b2 receptor tyrosine kinase 2)
- IKZF2 (IKAROS family zinc finger 2)
- IKZF3 (IKAROS family zinc finger 3)
- IL7 (interleukin 7)
- JAZF1 (JAZF zinc finger 1)
- NOTCH4 (notch receptor 4)
- OVOL1 (ovo like transcriptional repressor 1)
- PDHX (pyruvate dehydrogenase complex component X)
- PHRF1 (PHD and ring finger domains 1)
- POGLUT1 (protein O-glucosyltransferase 1)
- PPT2 (palmitoyl-protein thioesterase 2)
- PTPRC (protein tyrosine phosphatase receptor type C)
- PXK (PX domain containing serine/threonine kinase like)
- SLC15A4 (solute carrier family 15 member 4)
- SNRPC (small nuclear ribonucleoprotein polypeptide C)
- SPRED2 (sprouty related EVH1 domain containing 2)
- ST8SIA4 (ST8 alpha-N-acetyl-neuraminide alpha-2,8-sialyltransferase 4)
- STAT4 (signal transducer and activator of transcription 4)
- WDFY4 (WDFY family member 4)
- ZC2HC1A (zinc finger C2HC-type containing 1A)
